Organism: Bos taurus
Source: Gene Ontology annotations
Aspect: biological process
Evidence codes: IBA biological aspect of ancestor; IEA electronic annotation; ISS sequence or structural similarity

Genes annotated directly (6):
- THG1L (tRNA-histidine guanylyltransferase 1 like): involved in, IEA; ISS
- SSB (small RNA binding exonuclease protection factor La): involved in, IBA
- TRDMT1: involved in, IBA
- RPP30 (ribonuclease P/MRP subunit p30): involved in, IEA; IBA
- POP7 (POP7 homolog, ribonuclease P/MRP subunit): involved in, IBA
- TRMT1L: involved in, IEA; IBA

Genes annotated directly: involved in, IEA (26):
Bos taurus (cattle) Nuclear RNase P (ENSBTAG00000044337.3), Bos taurus (cattle) Nuclear RNase P (ENSBTAG00000045394.3, ENSBTAG00000048405.2), Bos taurus (cattle) Nuclear RNase P (ENSBTAG00000063290.1), A0ABI0P2G1, CTU1, TRMT13, RPP14, Bos taurus (cattle) Nuclear RNase P (ENSBTAG00000044600.2), TYW1, DUS2, TRMU, POP4, ELAC2, METTL1, POP5, Bos taurus (cattle) Nuclear RNase P (ENSBTAG00000044427.2), TRMT10C, ADAT1, DUS3L, DUS1L, TRMT1, FTSJ1, TRIT1, PRORP, TSLIG1,
MTO1

Complexes and other annotated entities (3):
- long non-coding RNA NONBTAT001171.2: involved in, IEA
- microRNA mir-685: involved in, IEA
- ribonuclease P RNA component: involved in, IEA

Further genes annotated to more specific terms (86):
AARS1, ADAT2, ALKBH1, ALKBH8, BCDIN3D, CDK5RAP1, CDKAL1, CLP1, CTU1B, CTU2, DALRD3, DDX1, DPH3, DTWD1, DTWD2, ELAC1, ELP1, ELP2, ELP3, ELP4, ELP5, ELP6, GON7, GTPBP3, HSD17B10,
KTI12, LAGE3, METTL2A, METTL6, MOCS3, MPST, MTFMT, NAT10, NSUN2, NSUN3, OSGEP, OSGEPL1, POP1, PPARG, PTCD1, PUS1, PUS10, PUS3, PUS7, QNG1, QTMAN, QTRT1, QTRT2, RPP21, RPP25,
RPP25L, RPP38, RPP40, RPUSD1, RPUSD2, RPUSD4, RTCB, RTRAF, SARS1, SEPSECS, TARBP1, THUMPD1, THUMPD2, THUMPD3, TRMT10A, TRMT10B, TRMT44, TRMT5, TRMT6, TRMT61A, TRMT61B, TRMT9B, TRNT1, TRPT1, TRUB1,
TRUB2, TSEN15, TSEN34, TSLIG2, TYW2, TYW3, TYW5, URM1, WDR4, WDR6, YRDC

GO term: tRNA processing
The process in which a pre-tRNA molecule is converted to a mature tRNA, ready for addition of an aminoacyl group.
Identifier: GO:0008033
Synonyms: tRNA maturation
Parent terms: is a RNA processing; is a tRNA metabolic process
Child terms with annotated genes: tRNA splicing, via endonucleolytic cleavage and ligation (10); tRNA modification (82); tRNA 3'-end processing (6); mitochondrial tRNA processing (11); tRNA 5'-end processing (15)
